# secondary alcohol biosynthetic process (GO:1902653)

Organism: Drosophila melanogaster
Source: FlyEnrichr library GO Biological Process 2018
Set type: genes annotated to a Gene Ontology biological process

Genes (18):
mld, foxo, spo, sad, sro, phtm, ecd, Mtpbeta, Pmvk, woc, Mvk, Marf, CG17270, Cyp6t3, spok, dib, Acat2, usp
